IgG immunoglobulin complex
Sus scrofa, Gene Ontology annotations

A protein complex composed of two identical immunoglobulin heavy chains of an IgG isotype and two identical immunoglobulin light chains, held together by disulfide bonds. An IgG immunoglobulin complex may be embedded in the plasma membrane or present in the extracellular space, in mucosal areas or other tissues, or circulating in the blood or lymph.

Identifier: GO:0071735
Parent terms: is a immunoglobulin complex
Aspect: cellular component
Evidence codes: IBA biological aspect of ancestor

Genes annotated directly (3):
- A0A0A0MY58: part of, IBA
- IGLL1 (immunoglobulin lambda like polypeptide 1): part of, IBA
- P01846: part of, IBA
